Organism: Drosophila melanogaster
Source: Alliance of Genome Resources disease annotations
Evidence codes: IEA electronic annotation

Associated genes (1):
- P5cr-2 (Pyrroline-5-carboxylate reductase-like 2): implicated via orthology, IEA based on PYCR1 (Hsa)

Disease: autosomal recessive cutis laxa type IIIB
An autosomal recessive cutis laxa type III that has material basis in homozygous or compound heterozygous mutation in the PYCR1 gene on chromosome 17q25.
Identifier: DOID:0070138
Synonyms: ARCL3B; De Barsy syndrome B
Parent terms: is a autosomal recessive cutis laxa type III
